# congenital stationary night blindness 1B

Organism: Mus musculus
Source: Alliance of Genome Resources disease annotations
Evidence codes: IEA electronic annotation; TAS traceable author statement

A congenital stationary night blindness characterized by autosomal recessive inheritance that has material basis in mutation in the GRM6 gene on chromosome 5q35.

Associated genes (1):
- Grm6 (glutamate receptor, metabotropic 6): implicated via orthology, IEA based on GRM6 (Hsa) | implicated, TAS (Grm6<nob7>) PMID:26241901; TAS (Grm6<nob8>) PMID:28490646; TAS (Grm6<em#Mrho>) PMID:40580962

Identifier: DOID:0110865
Synonyms: congenital stationary night blindness 1B autosomal recessive; congenital stationary night blindness, type 1B; CSNB1B
Parent terms: is a congenital stationary night blindness; is a autosomal recessive disease
